# hypoplasia of the uterus

Organism: Homo sapiens
Source: Harmonizome dataset HPO Gene-Disease Associations
Set type: phenotype
Association: gene-phenotype associations by mapping disease genes to disease phenotypes
Measurement: association by data aggregation

Underdevelopment of the uterus. (Human Phenotype Ontology, HP_0000013)

Genes (10):
- B3GLCT (beta 3-glucosyltransferase)
- BMPR1B (bone morphogenetic protein receptor type 1B)
- CLPP (caseinolytic mitochondrial matrix peptidase proteolytic subunit)
- CYP11B1 (cytochrome P450 family 11 subfamily B member 1)
- DCAF17 (DDB1 and CUL4 associated factor 17)
- DHH (desert hedgehog signaling molecule)
- HCCS (holocytochrome c synthase)
- HNF1B (HNF1 homeobox B)
- IRF6 (interferon regulatory factor 6)
- STRA6 (signaling receptor and transporter of retinol STRA6)

Link: http://compbio.charite.de/hpoweb/showterm?id=HP:0000013
